# r10 part of basomedial reticular formation

Organism: Mus musculus
Source: Enrichr library Allen Brain Atlas
Set type: genes expressed above or below the brain average in a brain structure
Resource: http://www.brain-map.org/

Up-regulated or higher (301):
A4galt, Abca7, Abcb11, Abcc2, Abhd11, Abtb2, Acadm, Acot8, Adam19, Adamts20, Adm, Agbl1, Agpat3, Agtr2, Aif1, Aifm2, Akna, Alox12, Ambn, Ankrd55, Anln, Ano2, Apol6, Armcx5, Art3,
Aspn, Atp1b4, Atp2c2, Bach2, Bahcc1, Barx2, Baz2b, Bbs10, Bdkrb2, Bloc1s1, Bmper, Bpnt2, Brdt, Btbd1, C16ORF13, C1ORF53, C1qtnf6, C2cd2, C3ORF30, C5ar1, Calcb, Camsap3, Capg, Caskin2, Casp8ap2,
Cast, Cckar, Cct8, Cd80, Cdkn2b, Cenpp, Cep57, Chodl, Cimap1a, Cndp1, Cnga4, Cnih3, Corin, Cpt1a, Cradd, Creb3l1, Cst11, Cstb, Ctdspl, Ctf1, Ctsw, Cyp11a1, Cyp26b1, Dcn, Dnai3,
Dnajb7, Dnajc3, Drc10, Edil3, Efna3, Elf4, Elovl1, Endog, Entrep1, Esyt1, Etaa1, Etv3, Evx2, Extl3, Fam170a, Fam170b, Fam76b, Fgf13, Fgf15, Fgf20, Fggy, Fktn, Folr2, Frrs1, Frs3,
Fut4, Gab1, Galnt12, Gbx2, Gcnt3, Gfra3, Gja8, Gjb1, Gjc3, Glt1d1, Gp1bb, Gpsm3, Grin3b, Gyg1, H1f8, H3c8, Hars2, Hax1, Hcrtr2, Hlx, Hoxb13, Hoxb6, Hscb, Hspb1, Idh1,
Iho1, Ikzf1, Il17rc, Il20, Il20ra, Il21, Iqcf5, Itga11, Itga3, Itpr3, Jkamp, Kank2, Kcp, Kctd5, KIAA1377, Klhl15, Krt32, Lamp1, Layn, Lcmt2, Letmd1, Lgals1, Lhx5, Lrrc10b, Lrrc34,
Lrriq4, Lsm6, Ly75, Mcf2, Mcm3, Mdk, Med8, Mettl22, Mlxipl, Mob3b, Mpz, Mpzl2, Mr1, Mrpl46, Msh6, Mtap, Mtbp, Mtf2, Myb, Myom2, Ncoa4, Ndufaf1, Ndufaf2, Nek9, Nfatc2ip,
Nfe2l2, Nfkbie, Nipal4, Nlrp2, Myc, Npc1l1, Nsmce1, OR13C8, Oxa1l, P2rx6, Palb2, Pde4b, Pdk3, Pdlim2, Pex11b, Pigl, Pla2g10, Pla2g6, Plcd4, Plce1, Plk1, Plxna3, Pou2f1, Pou4f1, Ptafr,
Ptf1a, Ptpn18, Ptprt, Rasgrp3, Rassf2, Rbm3, Rnf20, Runx1, Ryk, Ryr3, Sack1e, Samd3, Scube2, Sec24a, Selenov, Sema4c, Sephs1, Setbp1, Sfmbt2, Sfn, Sfrp1, Sfrp2, Sgk2, Sgo2a, Shh,
Skp2, Slc10a5, Slc12a7, Slc12a8, Slc16a10, Slc18a3, Slc22a13, Slc25a31, Slc25a35, Slc35b2, Slc5a1, Slc5a7, SLCO6A1, Snx22, Spesp1, Sprr1a, Sprr3, Sspo, Stat3, Stil, Stk32a, Stk4, Suv39h2, Sync, Taf13,
Tcfl5, Tex28, Tgfb3, Tinag, Tiparp, Tjp1, Tm6sf1, Tmc4, Tmem114, Tmem160, Tmf1, Tmprss5, Top2a, Tph2, Tprkb, Traf5, Trappc1, Troap, Tsc22d4, Tsga13, Tshb, Tssc4, TTC30A, Ttc34, Ttll6,
Ttll9, Tubb1, Txndc8, Ube2g2, Ubqlnl, Unc13c, Utp6, Uts2, Vapb, Vrtn, Wdhd1, Wdr81, Wee2, Wnt2b, Wnt8b, Xcl1, Ywhaz, Zc3hav1l, Zfp41, Zfp474, Zfp503, Zfp750, Zfp82, ZNF251, ZNF408,
Znrd2

Down-regulated or lower (300):
Acad8, Adipoq, Adra2c, Aebp2, Agrp, Aldh7a1, Anapc1, Angpt1, Antxr2, Apoh, Appl1, Arhgap9, Arhgef5, Armc1, Armcx6, Arsk, Asgr2, Atcay, Atp4b, Atp6v0d1, Azgp1, B9d1, B9d2, Bbs9, Bcl7a,
Bmp6, Bnip1, Bri3bp, Brwd3, C11ORF54, C11ORF68, C11ORF74, C14ORF79, C15ORF40, C16ORF70, C18ORF25, C19ORF45, C19ORF70, C1ORF54, C2cd2l, C9ORF135, C9ORF9, Cabp5, Calhm2, Cars1, Cavin3, Cbx7, CCDC169-SOHLH2, Ccdc39, Ccdc73,
Ccdc89, Ccnj, Cd47, Cd69, Cd84, Cdca2, Cdcp2, Cdk5r2, Cdk5rap3, Cenpe, Cenpm, CES3, Ces4a, Chit1, Chl1, Chpf2, Chst1, Chtf8, Cltrn, Cmklr2, Copb1, Cpox, Cps1, Cpt1b, Creb3l2,
Creb3l4, Csrnp3, Csrp2, Ctu1, Cul1, Cwc27, Cxxc1, Cybb, Cybrd1, Cyth1, Ddb2, Ddx18, Dhx8, Dnaja3, Doc2b, Dph3, Dsn1, Ebf4, Eci1, Edc4, Ehhadh, Eif3m, Elk4, Eng, Epha5,
Erlec1, Etf1, Etv1, Etv4, Exosc10, Ext2, Fabp7, FAHD2B, Fam161b, Fbxo21, Fcho1, Fkbp11, Flot1, Fzd7, Fzr1, Gatd1, Gga1, Gnl3, Gpc2, Gpr39, Gpx8, Guca2b, Gucy2f, H4c16, Hacl2,
Harbi1, Hcfc2, HLA-A, Hsd17b12, Hspe1, Hvcn1, Ifit2, Ifrd2, Il36g, Inha, Inpp5d, Itga2, Izumo3, Jak2, Kcnk4, Kdm5a, KIAA1804, Kif20a, Kif3b, Kif6, Klhdc9, Klhl30, Kras, Lamc3, Lcat,
Ldb2, Lemd2, Lnx2, LOC730159, Lrrc1, Lrrc2, Ly6g5b, Lyplal1, Map3k9, Mapkapk5, Mark3, Matn4, Matr3, Mboat2, Mccc2, Med9, Megf6, Mettl16, Mettl25b, Mgat4c, Miip, Mindy2, Mis12, Mmp10, Mmp12,
Mob3c, Mri1, Mrpl16, Mrpl36, Mrps16, Mta1, Muc20, Myl6b, Myo3a, Ndufa5, Nfkbiz, Nfs1, Nono, Npb, Nt5dc2, Olfml3, Or51i1, Or5ar1, Or9q1, Ovgp1, Pabir1, Papolg, Papss2, Pdzd8, Pf4,
Phf1, Phtf1, Pkhd1, Pola1, Pole, Pop1, Ppa2, Ppt2, Pramel13, Prdm11, Prok2, Prom2, Prrt4, Prss58, Psmc3ip, Psors1c2, Pten, Ptges2, Ptpn13, Rab17, Rac1, Rassf10, Rbm12, Rbm8a, Rnase1,
Rnf145, Rpain, Rpe, Rpl22, Rsl1d1, Scyl3, Selenom, Senp6, Septin12, Serpinb11, Sfrp5, Sh2d6, Sh3d19, Sirpb1a, Slc25a36, Slc26a11, Slc30a1, Slc35e4, Slc46a3, Slco2b1, SLFN12L, Smad9, Snrnp70, Snx2, Snx30,
Sorcs3, Sox9, Spam1, Spats2, Spin4, Srrt, Sspn, Sult1c2, Sult2b1, Suz12, Syt5, Tacc3, Taf8, Tagap, Tank, Tbkbp1, Tbpl2, Tdrkh, Tent5a, Tia1, Tktl2, Tmem116, Tmem164, Tmem167b, Tmem17,
Tmem222, Toe1, Togaram2, Trim17, Trim6, Trp53rkb, Tspyl4, Ttc23l, Txnl4a, Uaca, Utp23, Vav3, Vopp1, Xpo6, Xrcc4, Zbtb8b, Zc3h10, Zfand6, Zfp28, Zfp407, Zfp46, Zfp692, ZNF416, ZNF446, ZNF777
